# lysosomal membrane

Organism: Homo sapiens
Source: Harmonizome dataset GO Cellular Component Annotations 2015
Set type: cellular component

The lipid bilayer surrounding the lysosome and separating its contents from the cell cytoplasm. (Gene Ontology, GO_0005765)

Genes (245):
ABCA2, ABCA5, ABCB9, ABCC10, ABCD4, ACP2, ACP3, AHNAK, ANKFY1, ANPEP, ANXA2, ANXA6, AP1B1, AP1G1, AP1M1, AP1M2, AP1S1, AP1S2, AP1S3, AP2M1, AP3B1, AP3D1, AP3M1, AP5B1, AP5M1,
AP5S1, ARL8A, ARL8B, ARRB1, ATP11A, ATP11C, ATP13A2, ATP6V0A2, ATP6V0A4, ATP6V0C, ATP6V0D1, ATP6V1A, ATP6V1B2, ATP6V1C1, ATP6V1C2, ATP6V1D, ATP6V1E1, ATP6V1G1, ATP6V1H, BLOC1S1, CD164, CD1B, CD1D, CD63, CD68,
CD74, CLCN5, CLCN6, CLCN7, CLEC16A, CLN3, CLN5, COL6A1, CP, CTNS, CUBN, CYB561A3, DAB2, DAGLB, DEPDC5, DNAJC13, DNAJC5, DPP4, DRAM1, DRAM2, ECE1, EGF, ELAPOR1, ENPEP, ENPP1,
EVA1A, FLOT1, GAA, GBA1, GDAP2, GLMP, GNA11, GNAI1, GNAI3, GNAQ, GNB1, GNB2, GNB4, GPLD1, GPR137B, GPR143, HGSNAT, HLA-DMB, HLA-DOA, HLA-DOB, HLA-DPA1, HLA-DPB1, HLA-DQA2, HLA-DQB1, HLA-DQB2,
HLA-DRA, HLA-DRB1, HLA-DRB3, HLA-DRB4, HLA-DRB5, HPSE, HRG, IFITM3, IGF2R, ITM2C, LAMP1, LAMP2, LAMP3, LAMTOR1, LAMTOR2, LAPTM5, LITAF, LMBRD1, LNPEP, LRP1, LRP2, M6PR, MARCHF1, MARCHF2, MARCHF8,
MARCHF9, MCOLN1, MEAK7, MFSD12, MFSD8, MIOS, MMD, MTOR, MYL11, MYO6, MYO7A, NAPG, NCSTN, NEU1, NPC1, NSF, OCA2, OSBPL1A, OSTM1, P2RX4, PGAP6, PI4K2A, PIP4P1, PIP4P2, PLA2G4E,
PLA2G4F, PLD1, PLEKHF1, PNPLA7, PSAP, PSEN1, PSEN2, RAB12, RAB14, RAB2A, RAB5C, RAB7A, RDH14, RILP, RMC1, RNF13, RNF152, RPTOR, RRAGA, RRAGB, SCARB1, SCARB2, SIDT2, SLC11A2, SLC12A4,
SLC15A3, SLC15A4, SLC17A5, SLC26A11, SLC29A3, SLC2A8, SLC30A2, SLC35F6, SLC36A1, SLC38A9, SLC44A2, SLC48A1, SLC49A4, SLC66A1, SLC7A14, SORT1, SPG11, SPHK2, SPNS1, SPNS2, SPNS3, SPPL2A, SPPL2B, STARD3, STARD3NL,
STK11IP, STX17, STX7, STX8, TCIRG1, TECPR1, TLR3, TLR7, TLR8, TLR9, TM6SF1, TM9SF1, TMBIM1, TMEM106B, TMEM165, TMEM175, TMEM192, TMEM59, TMEM63A, TMEM74, TMEM79, TMEM9, TPCN1, TPCN2, TRIM23,
TSPAN1, UBA1, UBA52, VAMP1, VAMP7, VAMP8, VASN, VPS11, VPS16, VPS18, VPS33A, VPS33B, VPS35, VPS39, VPS41, VTI1B, WDR11, WDR41, ZFYVE26, ZNRF2

Link: http://amigo.geneontology.org/amigo/term/GO:0005765
